Organism: Xenopus tropicalis
Source: Alliance of Genome Resources disease annotations
Evidence codes: IEA electronic annotation

Associated genes (1):
- rnf168 (ring finger protein 168, E3 ubiquitin protein ligase): implicated via orthology, IEA based on RNF168 (Hsa), Rnf168 (Mmu)

Disease: Riddle syndrome
A syndrome that is characterized by increased radiosensitivity, immunodeficiency, mild motor control and learning difficulties, facial dysmorphism, and short stature, and that has material basis in homozygous or compound heterozygous mutation in the ring finger protein 168 (RNF168) gene on chromosome 3q29.
Identifier: DOID:0090113
Synonyms: radiosensitivity-immunodeficiency-dysmorphic features-learning difficulties syndrome; RIDL; RNF168 deficiency; RNF168-related condition
Parent terms: is a autosomal recessive disease; is a syndrome; is a primary immunodeficiency disease; is a learning disability; is a Craniofacial Abnormalities
